Organism: Homo sapiens
Source: Human Phenotype Ontology gene annotations

Genes with this phenotype in their diseases (5):
- MYH3 (myosin heavy chain 3): contractures, pterygia, and variable skeletal fusions syndrome 1B (OMIM:618469, 6/9)
- COL1A2 (collagen type I alpha 2 chain): Cardiac-valvular Ehlers-Danlos syndrome (ORPHA:230851, frequent)
- TNNI2 (troponin I2, fast skeletal type): distal arthrogryposis type 2B1 (OMIM:601680)
- PIEZO2 (piezo type mechanosensitive ion channel component 2): arthrogryposis- oculomotor limitation-electroretinal anomalies syndrome (OMIM:108145)
- NOG (noggin): brachydactyly type B2 (OMIM:611377, frequent)

Further genes annotated to more specific terms (12):
TPM2, MASP1, HOXD13, HOXA13, TBX15, IHH, MET, RBBP8, LMX1B, ROR2, ADAMTS15, TLK2

Phenotype: Absent phalangeal crease
Absence of one or more interphalangeal creases (i.e., of the transverse lines in the skin between the phalanges of the fingers).
Identifier: HP:0006109
Synonyms: Absent interphalangeal creases
Parent terms: is a Abnormal finger flexion crease
Child terms with annotated genes: Absent distal interphalangeal creases (8); Absent proximal finger flexion creases (3); Single interphalangeal crease of fifth finger (4)
